WAY-625325
Homo sapiens, Probes & Drugs

Targets (9):
- HPGD (15-hydroxyprostaglandin dehydrogenase): biochemical pActivity 4.45
- RORC (RAR related orphan receptor C): biochemical pActivity 4.75
- FTL (ferritin light chain): biochemical pActivity 4.75
- CYP2C19 (cytochrome P450 family 2 subfamily C member 19): biochemical pActivity 4.5
- MEN1 (menin 1): biochemical pActivity 4.7
- CYP2C9 (cytochrome P450 family 2 subfamily C member 9): biochemical pActivity 4.8
- KMT2A (lysine methyltransferase 2A): biochemical pActivity 4.7
- MAPT (microtubule associated protein tau): biochemical pActivity 4.75
- CYP2D6 (cytochrome P450 family 2 subfamily D member 6 (gene/pseudogene)): biochemical pActivity 4.6
